positive regulation of cell morphogenesis
Homo sapiens, Harmonizome dataset GO Biological Process Annotations 2025

Link: http://amigo.geneontology.org/amigo/term/GO:0010770
Set type: biological process
Association: gene-biological process associations from curated gene annotations
Measurement: association by literature curation

Genes (11):
CUL7, CDKL5, CUX2, PRKDC, CAPRIN2, OBSL1, CUX1, SS18L1, CDKL3, CAPRIN1, FBXW8
